GO term: aminoacyl-tRNA metabolism involved in translational fidelity
Species: Dictyostelium discoideum
Database: Gene Ontology annotations
Description: Any process which detects an amino-acid acetylated tRNA is charged with the correct amino acid, or removes incorrect amino acids from a charged tRNA. This process can be performed by tRNA synthases, or by subsequent reactions after tRNA aminoacylation.
Identifier: GO:0106074
Parent terms: is a tRNA metabolic process; is a regulation of translational fidelity
Aspect: biological process
Evidence codes: IBA biological aspect of ancestor; IEA electronic annotation

Genes annotated directly (1):
- DDB_G0268796 (hypothetical protein): involved in, IBA

Genes annotated directly: involved in, IEA (9):
mileS, alaS, ileS, valS2, dtd, leuS, valS1, mleuS, malaS
